GO term: cardiolipin synthase (CMP-forming) activity
Species: Mus musculus
Database: Gene Ontology annotations
Description: Catalysis of the reaction: a CDP-1,2-diacyl-sn-glycerol + a 1,2-diacyl-sn-glycero-3-phospho-(1'-sn-glycerol) = a cardiolipin + CMP + H+.
Identifier: GO:0043337
Synonyms: CDP-diacylglycerol-phosphatidylglycerol phosphatidyltransferase activity
Parent terms: is a phosphatidyltransferase activity
Aspect: molecular function
Evidence codes: IBA biological aspect of ancestor; IEA electronic annotation; ISO sequence orthology; ISS sequence or structural similarity

Genes annotated directly (1):
- Crls1 (cardiolipin synthase 1): enables, IEA; ISS; IBA; ISO
